# abnormality of the rib cage

Organism: Homo sapiens
Source: Harmonizome dataset HPO Gene-Disease Associations
Set type: phenotype
Association: gene-phenotype associations by mapping disease genes to disease phenotypes
Measurement: association by data aggregation

A morphological anomaly of the rib cage. (Human Phenotype Ontology, HP_0001547)

Genes (222):
TRIP11 ZBTB16 WNT7A IFT80 TBX6 TBX5 COL1A1 HES7 SLC16A2 GPC4 DLL3 RECQL4 RUNX2 LIFR DYNC2H1 IDUA GNS PTPN11 EXT1 MBTPS2 ORC1 SERPINH1 GUSB HGSNAT HSPG2
CUL7 RAF1 CHRNG ORC4 OCRL A2ML1 LMNA GPC3 SKI H19 KIF22 COL2A1 RPS19 LRP4 NKX3-2 TCTN3 IRF6 PTDSS1 IGF1R FUZ DOK7 GLB1 FLNB SF3B4 SLC35D1
DHCR7 MGAT2 SEMA3E IFT172 CILK1 CDT1 RAB33B COL1A2 ABCC9 EVC2 WDR19 SCARF2 GABRD KCNQ1OT1 TCIRG1 BRAF ZEB2 IKBKG TTC21B WDR35 LBR SMAD4 SALL1 CHRNA1 EZH2
NAGLU CHD7 SOX2 DYM FBN1 NIPBL NEB OFD1 CANT1 ATR AKT1 PEX1 KCNJ8 MESP2 P3H1 CTNS SNX10 GDF3 IFT140 CYP27B1 LETM1 GLE1 DHCR24 TRAPPC2 AR
COL11A1 CHRND ANK1 PTEN ALPL MAN2B1 SBDS ADAMTS10 BCOR JAG1 WNT3 IHH WASHC5 EVC TMCO1 DYNC2I2 CDC6 ACAN PAX3 MATN3 PQBP1 CCDC8 MED12 PRDM16 BANF1
FLNA EIF2AK3 KRAS SUFU PORCN TBCE COL11A2 COL10A1 NRAS ZMPSTE24 ARHGAP31 KCNAB2 HDAC6 ADA HRAS IFT122 FUCA1 HOXD13 FAM20C FGFR3 DDR2 NAA10 NELFA COMP PIEZO2
VANGL1 PCYT1A SETBP1 DNM2 ATP7A INPPL1 LRP5 GLI3 SLC34A3 SELENON MMP13 CRTAP VDR NOG GNPTAB BMPER IGF2 TRPV4 CLCN7 CHRM3 NEK1 RIT1 TNFSF11 RMRP CHST3
FGFR2 LMX1B HNF1B FAM111A AMER1 OBSL1 GPX4 NSDHL SGSH RBM8A SLC26A2 ORC6 PTCH2 WNT1 GALNS CCDC22 LHX1 B3GALT6 LFNG ANKRD11 SOS1 RAPSN PTCH1 KAT6B GNPTG
RNU4ATAC CYP2R1 TNNT1 ARSB CSPP1 TBX15 EXT2 FERMT1 GDF6 SOX9 DYNC2I1 ANTXR1 PAPSS2 XYLT1 EFNB1 ROR2 FGF10 PTH1R SOST MGP MEOX1 NSD2

Link: http://compbio.charite.de/hpoweb/showterm?id=HP:0001547
